Organism: Homo sapiens
Source: Probes & Drugs

Targets (7):
- GRIN2D (glutamate ionotropic receptor NMDA type subunit 2D): blocker
- BLM (BLM RecQ like helicase): biochemical pActivity 6.85
- LMNA (lamin A/C): biochemical pActivity 5.25
- GRIN2B (glutamate ionotropic receptor NMDA type subunit 2B): blocker
- GRIN1 (glutamate ionotropic receptor NMDA type subunit 1): antagonist; biochemical pActivity 7.92
- GRIN2A (glutamate ionotropic receptor NMDA type subunit 2A): blocker
- GRIN2C (glutamate ionotropic receptor NMDA type subunit 2C): blocker

Compound: dizocilpine
